Organism: Mus musculus
Source: MSigDB 2026.2.Mm, Mammalian Phenotype Ontology

Members (46):
Vwde, Gadl1, Gjb6, Nfe2l2, Ltbp3, Tgfb1, Abcg5, Nectin1, Foxn4, Gzmb, Sparc, Chuk, Prss47, Tgfa, Bnip2, Fancc, Klhl25, Wwtr1, Meis3, Cbx5, Mmp20, Cobll1, Enam, Tppp3, Ska1,
Fam20a, Krtap9-5, Ambn, Rogdi, Uros, Amelx, Pabir2, Cnnm4, Peds1, Jkamp, Cbx1, Rims4, E2f6, Isx, Slc20a2, Sp6, Amtn, Trex1, Gabrg1, Nectin3, Itgb6

Gene list: MP_ABNORMAL_TOOTH_COLOR
anomaly in the color and shading of the teeth, which normally present in shades of white
Exact source: MP:0013129
